Organism: Rattus norvegicus
Source: SMPDB, Enrichment Map gene sets
Note: members projected from human orthologs

Genes (19):
Galm, Hk2, Gpi, Mdh2, Eno1, Pc, Pck1, Bpgm, G6pc1, Slc37a4, Pgam2, Slc25a11, Pgm1, Aldoa, Tpi1l2, Fbp1, Pank1, Slc2a2, Mpc1

Pathway: Phosphoenolpyruvate Carboxykinase Deficiency 1 (PEPCK1)
Identifier: SMP0000560
